Organism: Mus musculus
Source: Gene Ontology annotations
Aspect: biological process
Evidence codes: IEA electronic annotation; ISO sequence orthology

Genes annotated directly (1):
- Mmp14 (matrix metallopeptidase 14 (membrane-inserted)): involved in, IEA; ISO

GO term: negative regulation of GDF15-GFRAL signaling pathway
Any process that stops, prevents or reduces the frequency, rate or extent of GDF15-GFRAL signaling pathway.
Identifier: GO:0160145
Parent terms: is a negative regulation of signal transduction; is a regulation of cellular response to stress
Regulates: negatively regulates GDF15-GFRAL signaling pathway
